Organism: Mus musculus
Source: miEAA, GO Annotations indirect mature

microRNAs (26):
- mmu-let-7b-5p
- mmu-miR-201-5p
- mmu-miR-132-3p
- mmu-miR-129-2-3p
- mmu-miR-340-5p
- mmu-miR-15a-5p
- mmu-miR-374b-5p
- mmu-miR-24-3p
- mmu-miR-129-1-3p
- mmu-miR-361-5p
- mmu-miR-301b-3p
- mmu-miR-362-5p
- mmu-miR-3085-3p
- mmu-miR-7b-5p
- mmu-miR-883b-3p
- mmu-miR-124-3p
- mmu-miR-758-3p
- mmu-miR-212-3p
- mmu-miR-669a-3p
- mmu-miR-30e-5p
- mmu-miR-1954
- mmu-miR-3064-5p
- mmu-miR-883a-3p
- mmu-miR-669o-3p
- mmu-miR-669a-3-3p
- mmu-miR-297a-5p

microRNA set: 1-phosphatidylinositol binding (GO:0005545)
